Disease: retinitis pigmentosa 10
Species: Mus musculus
Database: Alliance of Genome Resources disease annotations
Description: A retinitis pigmentosa that has material basis in mutation in the IMPDH1 gene on chromosome 7q32.
Identifier: DOID:0110388
Synonyms: RP10
Parent terms: is a autosomal dominant disease; is a retinitis pigmentosa
Evidence codes: IEA electronic annotation

Associated genes (1):
- Impdh1 (inosine monophosphate dehydrogenase 1): implicated via orthology, IEA based on IMPDH1 (Hsa)
